glycoprotein transport
Canis lupus familiaris, Gene Ontology annotations

The directed movement of a glycoprotein, a protein that contains covalently bound glycose (i.e. monosaccharide) residues, into, out of or within a cell, or between cells, by means of some agent such as a transporter or pore.

Identifier: GO:0034436
Parent terms: is a protein transport; is a carbohydrate derivative transport
Aspect: biological process
Evidence codes: IEA electronic annotation

Genes annotated directly (1):
- VLDLR (very low density lipoprotein receptor): involved in, IEA
